CD8+ T cell, Intestine, Colorectal Cancer
Mus musculus, CellMarker 2.0

Cell Ontology: CL:0000625
Papers: Single-cell RNA sequencing reveals distinct cellular factors for response to immunotherapy targeting CD73 and PD-1 in colorectal cancer. Journal for immunotherapy of cancer 2021 (PMID 34253638)
Tissue: Intestine
Condition: Colorectal Cancer

Marker genes (1):
- Cx3cr1 (C-X3-C motif chemokine receptor 1): experiment (PMID 34253638)
